# IDH-mutant anaplastic astrocytoma

Organism: Rattus norvegicus
Source: Rat Genome Database disease ontology annotations
Evidence codes: ISO sequence orthology

An anaplastic astrocytoma carrying IDH mutations.

Genes annotated directly (10):
- Arid1a (AT-rich interaction domain 1A): ISO from ClinVar PMID:27993330
- Atrx (ATRX, chromatin remodeler): ISO from ClinVar PMID:22886134
- Epcam (epithelial cell adhesion molecule): ISO from ClinVar PMID:25741868
- Kras (KRAS proto-oncogene, GTPase): ISO from ClinVar PMID:24714777
- Mlh3 (mutL homolog 3): ISO from ClinVar PMID:25741868
- Nf1 (neurofibromin 1): ISO from ClinVar PMID:25741868
- Pdgfra (platelet derived growth factor receptor alpha): ISO from ClinVar PMID:23438035
- Pik3ca (phosphatidylinositol-4,5-bisphosphate 3-kinase, catalytic subunit alpha): ISO from ClinVar PMID:25741868
- Rad54l (RAD54 like): ISO from ClinVar PMID:25741868
- Tp53 (tumor protein p53): ISO from ClinVar PMID:11793474

Identifier: DOID:0080875
Synonyms: IDH-MUTANT ASTROCYTOMA
Parent terms: is a anaplastic astrocytoma
